Organism: Mus musculus
Source: Gene Ontology annotations
Aspect: biological process
Evidence codes: IBA biological aspect of ancestor; IDA direct assay; IEA electronic annotation; IGI genetic interaction; IMP mutant phenotype; ISO sequence orthology; ISS sequence or structural similarity

Genes annotated directly (23):
- Asf1a (anti-silencing function 1A histone chaperone): acts upstream of or within, ISO | involved in, IEA; ISO
- Atr (ataxia telangiectasia and Rad3 related): involved in, IMP PMID:29125140
- Atrx (ATRX, chromatin remodeler): involved in, IMP PMID:24651726; IBA
- Blm (Bloom syndrome, RecQ like helicase): involved in, IMP PMID:29125140; IEA; ISO
- Brca2 (breast cancer 2, early onset): acts upstream of or within, IMP (occurs in fibroblast) PMID:14681210
- Cenps (centromere protein S): involved in, ISS; IBA; IEA
- Cenpx (centromere protein X): involved in, ISS; IBA; ISO
- Ddx11 (DEAD/H box helicase 11): involved in, ISS
- Eme1 (essential meiotic structure-specific endonuclease 1): involved in, IBA; IEA; ISO
- Eme2 (essential meiotic structure-specific endonuclease subunit 2): involved in, IBA; IEA; ISO
- Fam111a (family with sequence similarity 111, member A): involved in, ISS; IBA; ISO
- Fbh1 (F-box DNA helicase 1): involved in, IMP PMID:24108124; IBA; IEA; ISO
- Khdc3 (KH domain containing 3, subcortical maternal complex member): involved in, IMP PMID:29125140
- Kmt5a (lysine methyltransferase 5A): acts upstream of or within, ISO
- Mms22l (MMS22-like, DNA repair protein): acts upstream of or within, ISO | involved in, IEA; ISS; IBA; ISO
- Ooep (oocyte expressed protein): involved in, IMP PMID:29125140
- Pcna (proliferating cell nuclear antigen): involved in, IGI with Rtel1 (part of mitotic telomere maintenance via semi-conservative replication) PMID:24115439
- Prkdc (protein kinase, DNA activated, catalytic polypeptide): acts upstream of or within, ISO
- Rad51 (RAD51 recombinase): acts upstream of or within, IMP PMID:22778135 | involved in, IEA; ISO
- Rtel1 (regulator of telomere elongation helicase 1): involved in, IDA (part of mitotic telomere maintenance via semi-conservative replication) PMID:24115439
- Setmar (SET domain without mariner transposase fusion): involved in, ISO
- Tipin (timeless interacting protein): involved in, IEA
- Tonsl (tonsoku-like, DNA repair protein): involved in, ISS; IBA; ISO

Genes annotated directly: involved in, ISS; IEA; ISO (7):
- Recql (RecQ protein-like)
- Zranb3 (zinc finger, RAN-binding domain containing 3)
- Rfwd3 (ring finger and WD repeat domain 3)
- Exd2 (exonuclease 3'-5' domain containing 2)
- Donson (downstream neighbor of SON)
- Fancm (Fanconi anemia, complementation group M)
- Polq (polymerase (DNA directed), theta)

Genes annotated directly: involved in, IEA; ISO (7):
- Timeless (timeless circadian clock 1)
- Mus81 (MUS81 structure-specific endonuclease subunit)
- Cdk9 (cyclin dependent kinase 9)
- Xrcc3 (X-ray repair complementing 3)
- Rad51c (RAD51 paralog C)
- Wrn (Werner syndrome RecQ like helicase)
- Nucks1 (nuclear casein kinase and cyclin-dependent kinase substrate 1)

Genes annotated directly: involved in, ISS; IBA; IEA; ISO (6):
- Bod1l (biorientation of chromosomes in cell division 1-like)
- Etaa1 (Ewing tumor-associated antigen 1)
- Gen1 (GEN1, Holliday junction 5' flap endonuclease)
- Primpol (primase and polymerase (DNA-directed))
- Smarcal1 (SNF2 related chromatin remodeling ATPase like 1)
- Traip (TRAF-interacting protein)

Further genes annotated to more specific terms (16):
- Atm (ataxia telangiectasia mutated)
- Bard1 (BRCA1 associated RING domain 1)
- Brca1 (breast cancer 1, early onset)
- Carm1 (coactivator-associated arginine methyltransferase 1)
- Cdk1 (cyclin dependent kinase 1)
- Dna2 (DNA replication helicase/nuclease 2)
- Dynll1 (dynein light chain LC8-type 1)
- Exo1 (exonuclease 1)
- Hltf (helicase-like transcription factor)
- Mre11a (MRE11A homolog A, double strand break repair nuclease)
- Nbn (nibrin)
- Parp1 (poly (ADP-ribose) polymerase family, member 1)
- Rad50 (RAD50 double strand break repair protein)
- Rbbp8 (retinoblastoma binding protein 8, endonuclease)
- Rnf126 (ring finger protein 126)
- Samhd1 (SAM domain and HD domain, 1)

GO term: replication fork processing
The process in which a DNA replication fork that has stalled is restored to a functional state and replication is restarted. The stalling may be due to DNA damage, DNA secondary structure, bound proteins, dNTP shortage, or other causes.
Identifier: GO:0031297
Synonyms: collapsed replication fork processing; recovery from replication fork arrest; recovery from replication fork stalling
Parent terms: is a DNA-templated DNA replication maintenance of fidelity
Child terms with annotated genes: replication fork reversal (5); DNA strand resection involved in replication fork processing (13); mitotic recombination-dependent replication fork processing (2)
